microRNA set: Igbp1
Species: Mus musculus
Database: miEAA, miRTarBase mature

microRNAs (1):
mmu-miR-324-3p
